PKN1 (Homo sapiens): relations recorded in MSigDB transcription factor motif sets

PKN1 has its expression controlled by ARNT; ELF1; ESRRA; ETS1; GABPA; GABPB2; GTF3A; JUN; LEF1; LMO2; MAX; MAZ; MYC; MYOD1; MYOG; SPI1; SREBF1; TCF3; TFAP2A; TFAP2C; TFCP2; VDR.